subcortical band heterotopia
Mus musculus, Rat Genome Database disease ontology annotations

A congenital nervous system abnormality characterized by migration of neurons to ectopic locations in the brain where the neurons form areas that appear as band-like clusters of white tissue underneath the gray tissue of the cerebral cortex.

Identifier: DOID:0111169
Synonyms: band heterotopia; band heterotopia of brain; BH; bilateral subcortical heterotopia; DC syndrome; double cortex
Parent terms: is a congenital nervous system abnormality
Child terms with annotated genes: Subcortical Band Heterotopia, X-Linked (1)
Evidence codes: IAGP association of genotype and phenotype; IMP mutant phenotype; ISO sequence orthology

Genes annotated directly (4):
- Dcx (doublecortin): ISO PMID:10369164; ISO from ClinVar PMID:10915612
- Eml1 (echinoderm microtubule associated protein like 1): IAGP from MouseDO; IMP PMID:31173351; ISO from CTD; 4 more
- Tuba1a (tubulin, alpha 1A): ISO from ClinVar PMID:25741868
- Pafah1b1 (platelet-activating factor acetylhydrolase, isoform 1b, subunit 1): ISO from ClinVar PMID:11115846
